Organism: Homo sapiens
Source: Harmonizome dataset Reactome Pathways 2014
Set type: pathway

Genes (88):
- IRS1 (insulin receptor substrate 1)
- IL6 (interleukin 6)
- TSC2 (TSC complex subunit 2)
- PRKAG2 (protein kinase AMP-activated non-catalytic subunit gamma 2)
- MAP2K2 (mitogen-activated protein kinase kinase 2)
- GRB2 (growth factor receptor bound protein 2)
- FRS2 (fibroblast growth factor receptor substrate 2)
- FGF9 (fibroblast growth factor 9)
- KLB (klotho beta)
- TSC1 (TSC complex subunit 1)
- YWHAB (tyrosine 3-monooxygenase/tryptophan 5-monooxygenase activation protein beta)
- PIK3C3 (phosphatidylinositol 3-kinase catalytic subunit type 3)
- RPS6KB1 (ribosomal protein S6 kinase B1)
- DOK1 (docking protein 1)
- PIK3R4 (phosphoinositide-3-kinase regulatory subunit 4)
- PIK3CA (phosphatidylinositol-4,5-bisphosphate 3-kinase catalytic subunit alpha)
- PRKAA1 (protein kinase AMP-activated catalytic subunit alpha 1)
- FGF6 (fibroblast growth factor 6)
- FGF19 (fibroblast growth factor 19)
- STRADA (STE20 related adaptor alpha)
- RPTOR (regulatory associated protein of MTOR complex 1)
- KRAS (KRas proto-oncogene, GTPase)
- AKT2 (AKT serine/threonine kinase 2)
- IRS2 (insulin receptor substrate 2)
- PTPN11 (protein tyrosine phosphatase non-receptor type 11)
- PRKAA2 (protein kinase AMP-activated catalytic subunit alpha 2)
- CDK1 (cyclin dependent kinase 1)
- FGF22 (fibroblast growth factor 22)
- HRAS (HRas proto-oncogene, GTPase)
- IL6R (interleukin 6 receptor)
- CAB39L (calcium binding protein 39 like)
- PIK3CB (phosphatidylinositol-4,5-bisphosphate 3-kinase catalytic subunit beta)
- RAF1 (Raf-1 proto-oncogene, serine/threonine kinase)
- PRKAG3 (protein kinase AMP-activated non-catalytic subunit gamma 3)
- EIF4E (eukaryotic translation initiation factor 4E)
- MTOR (mechanistic target of rapamycin kinase)
- STK11 (serine/threonine kinase 11)
- FGF1 (fibroblast growth factor 1)
- IL6ST (interleukin 6 cytokine family signal transducer)
- EEF2K (eukaryotic elongation factor 2 kinase)
- TRIB3 (tribbles pseudokinase 3)
- PRKAB2 (protein kinase AMP-activated non-catalytic subunit beta 2)
- STRADB (STE20 related adaptor beta)
- PRKAB1 (protein kinase AMP-activated non-catalytic subunit beta 1)
- JAK1 (Janus kinase 1)
- EIF4EBP1 (eukaryotic translation initiation factor 4E binding protein 1)
- PRKAG1 (protein kinase AMP-activated non-catalytic subunit gamma 1)
- PDE3B (phosphodiesterase 3B)
- GRB10 (growth factor receptor bound protein 10)
- FGFR2 (fibroblast growth factor receptor 2)
- PIK3R2 (phosphoinositide-3-kinase regulatory subunit 2)
- FGF23 (fibroblast growth factor 23)
- SOS1 (SOS Ras/Rac guanine nucleotide exchange factor 1)
- PDPK1 (3-phosphoinositide dependent protein kinase 1)
- MAPK1 (mitogen-activated protein kinase 1)
- TLR9 (toll like receptor 9)
- EIF4G1 (eukaryotic translation initiation factor 4 gamma 1)
- FGF20 (fibroblast growth factor 20)
- RPS6 (ribosomal protein S6)
- THEM4 (thioesterase superfamily member 4)
- RHEB (Ras homolog, mTORC1 binding)
- FGF16 (fibroblast growth factor 16)
- FGF4 (fibroblast growth factor 4)
- FGFR4 (fibroblast growth factor receptor 4)
- FGFR1 (fibroblast growth factor receptor 1)
- NRAS (NRAS proto-oncogene, GTPase)
- FGF7 (fibroblast growth factor 7)
- MLST8 (MTOR associated protein MLST8)
- FGF18 (fibroblast growth factor 18)
- PPM1A (protein phosphatase, Mg2+/Mn2+ dependent 1A)
- FGF17 (fibroblast growth factor 17)
- FGF5 (fibroblast growth factor 5)
- CAB39 (calcium binding protein 39)
- FGF10 (fibroblast growth factor 10)
- GAB1 (GRB2 associated binding protein 1)
- PIK3R1 (phosphoinositide-3-kinase regulatory subunit 1)
- MAPK3 (mitogen-activated protein kinase 3)
- TYK2 (tyrosine kinase 2)
- FGF8 (fibroblast growth factor 8)
- FGF3 (fibroblast growth factor 3)
- EIF4B (eukaryotic translation initiation factor 4B)
- JAK2 (Janus kinase 2)
- INS (insulin)
- MAP2K1 (mitogen-activated protein kinase kinase 1)
- FGF2 (fibroblast growth factor 2)
- KL (klotho)
- FGFR3 (fibroblast growth factor receptor 3)
- INSR (insulin receptor)

Set: IRS-related events
